# OLIG2 (oligodendrocyte transcription factor 2)

Organism: Homo sapiens
Source: ChEA3 tissue library, hematopoietic
Content: genes co-expressed with the factor in samples of this tissue

Co-expressed genes (300):
RP11-453N3.1, OR5F2P, RP11-359P14.3, IGHVIII-5-2, OR52E3P, SOD2P1, RP11-468N14.12, KRTAP10-5, RP11-882I15.1, SNRPGP6, RP11-175M2.1, SNRPCP1, RP11-140C18.2, H2AC3P, NUP210P1, VN1R9P, AC018634.9, OR6C74, RP11-296I10.5, H2AB2, PGR, MTCO1P21, MTCO1P45, NOS2P1, AADAC,
CDY22P, RP11-56P9.6, RNF186, USH1G, CYP8B1, RP4-799G3.2, ZNF597, BTG3P1, CBY2, RP5-1121H13.1, RP11-366M4.8, RP11-56P9.5, PSMA2P1, JCHAINP1, KRT223P, CYCSP4, WDR48, IFNA1, ECM1P1, ME2P1, NUTF2P2, RP11-31K23.1, OR5K1, DDX43P2, AGGF1P3,
CH17-248H7.2, NTAN1P3, ZNF18, RIT2, RP11-679I18.4, COX10, CCDC54, GXYLT1P4, THOC1, CARD14, CCER1, SLC2A2, KRT18P18, RP3-454G6.2, OR4A2P, RAD51AP2, RP11-153M7.3, MTCO2P7, PNLIPRP2, C10orf53, KB-1247B1.1, AC104057.1, RP11-382J24.2, NCMAP, RP1-315G1.1,
TEX26, RP1-288M22.1, COX6CP15, ATP1B1P1, RP11-288G3.4, RP11-262H14.5, SGO1P1, RPL7P45, CST9L, RP11-129H15.1, PROS2P, TCP1P1, TTC39A, HCG22, RP11-613E4.5, SVEP1, PIEZO1P1, AC007279.2, RP11-754I20.3, NOC2L, OR11I1P, MARCHF6, QNG1, HSPH1, C8A,
LIMD1, AC007618.3, AC006335.11, ABHD17AP1, RGS7BP, OLIG1, AKAIN1, DRD1, RPS24P1, ANAPC5, RP11-24C14.1, TTC36, ZNHIT3, ARPC3P2, MLANA, TMEM260, SHROOM2, GGTLC4P, RP11-436M15.1, TMEM213, TRIM51JP, TMEM169, NF1P1, RP11-529A4.4, TMEM145,
BEST3, SLFN12, ATP6V1B1, RP11-56P9.10, NOAZFP, ANKRD36C, TUBBP9, OR8U3, UBE2SP1, RP11-109L13.1, RP11-744H18.1, GJA3, ELOBP2, LPAL2, VDAC3P1, LYARP1, TMEM128, NECTIN4-AS1, PLCZ1, GPR33, STARD10, MRPL50P2, SLC25A3P2, RP11-342F17.1, SOX5,
SPACA6, HLA-L, FAM209A, PDILT, GK5, BCL7C, RP11-366I13.3, SF3A3P1, SPACA9, RHEX, PGM5P2, IFNA13, RPL13AP5, RP1-13D10.5, ZP3, LHX9, CGNL1, RP11-305O4.2, CDH17, GALNTL5, ZNF705G, SLC25A5P2, FGB, RP11-259G18.3, CENPV,
POLR1A, ABCC12, ABCA4, IFT38, RP11-350O14.18, RP11-206F17.2, PTX4, ANO2, EPHA8, NF2, MRPL42, ERICH3, RP11-81H14.3, SRSF8, TEX13C, PCDH19, AC004980.7, HSPD1P18, CDC27P3, PAQR5, TECRL, GS1-184P14.2, KLHL30, CTC-490E21.12, RP5-1198O20.5,
RSPO4, RBFOX1, CDC50CP, PIK3R4, EEF1A1P1, WDPCP, RP11-760D2.10, ASCC1, STK3, CNTN6, LATS1, AC104131.1, RP11-777B9.4, RP5-994D16.11, RP11-227H15.7, COL25A1, ZNF394, RP11-804F13.2, GRID1, KIR3DL3, TTC34, WWP1P1, GLCE, KCNA7, DCAF1,
MARCHF9, PTPRJ, CFL1P3, STRC, COA8, HIF3A, LL22NC03-84E4.8, RP11-23A22.1, MTCYBP31, RP11-281O15.2, SNAPC5, MYC, RPS16P9, HES2, PHF21A, ZNF526, LRP3, CTC-281F24.3, SERPINB10, SLC35F4, WDR59, PSMG4, ZNHIT1P1, AACS, AGR2,
ARMC10P1, OR7E121P, DSPP, HSPA8P16, IGFL4, RP11-131K17.1, TPD52L1, AGGF1P10, TTC1, NXPE1, RP11-59K5.1, GSX2, MTCO1P8, RP11-345J4.3, ZC3H7B, KRT42P, RP11-468N14.11, NKIRAS2, IGLV3-26, UBTFL7, TNFRSF9, DAPK2, TSPAN12, CSGALNACT1, SPATA25,
USP9YP20, RP11-463D19.2, TBP, RPSA2, CCDC157, CTD-2262B20.1, RP11-114F3.5, SPEF1, PHACTR3, ADH4, TPTE2P2, DIPK2B, AKR1D1, GADL1, CPXM2, SIGLEC20P, PCBP3, SLITRK5, AC002985.3, GRIK2, ALKBH4, RP11-8J23.1, RP11-347J14.4, RP11-641D5.1, RP11-294O2.1
